Organism: Homo sapiens
Source: miEAA, NPInter mature

microRNAs (1):
hsa-miR-212-5p

microRNA set: CTB-60B18.10
